LINC01621
Homo sapiens, Enrichr library lncHUB lncRNA Co-Expression

Set type: genes whose expression correlates most with the named gene across public RNA-seq samples
Resource: https://amp.pharm.mssm.edu/lnchub/

Genes (100):
- AGMO (alkylglycerol monooxygenase)
- G6PC1 (glucose-6-phosphatase catalytic subunit 1)
- GYS2 (glycogen synthase 2)
- HAGH (hydroxyacylglutathione hydrolase)
- MLXIPL (MLX interacting protein like)
- TFR2 (transferrin receptor 2)
- APCS (amyloid P component, serum)
- A1BG (alpha-1-B glycoprotein)
- HSD11B1 (hydroxysteroid 11-beta dehydrogenase 1)
- ASPDH (aspartate dehydrogenase domain containing)
- OTC (ornithine transcarbamylase)
- CYP8B1 (cytochrome P450 family 8 subfamily B member 1)
- AKR1C4 (aldo-keto reductase family 1 member C4)
- FTCD (formimidoyltransferase cyclodeaminase)
- F2 (coagulation factor II, thrombin)
- ANGPTL3 (angiopoietin like 3)
- PKLR (pyruvate kinase L/R)
- FUOM (fucose mutarotase)
- RBP4 (retinol binding protein 4)
- ADH1A (alcohol dehydrogenase 1A (class I), alpha polypeptide)
- SAA4 (serum amyloid A4, constitutive)
- CYP3A43 (cytochrome P450 family 3 subfamily A member 43)
- DAO (D-amino acid oxidase)
- PON1 (paraoxonase 1)
- PRAP1 (proline rich acidic protein 1)
- C17orf100 (chromosome 17 open reading frame 100)
- HAO1 (hydroxyacid oxidase 1)
- APOA5 (apolipoprotein A5)
- ITIH1 (inter-alpha-trypsin inhibitor heavy chain 1)
- LEAP2 (liver enriched antimicrobial peptide 2)
- CPN2 (carboxypeptidase N subunit 2)
- ADH6 (alcohol dehydrogenase 6 (class V))
- AQP9 (aquaporin 9)
- NUDT7 (nudix hydrolase 7)
- PCK2 (phosphoenolpyruvate carboxykinase 2, mitochondrial)
- APOC3 (apolipoprotein C3)
- C4BPB (complement component 4 binding protein beta)
- RTP3 (receptor transporter protein 3)
- MAT1A (methionine adenosyltransferase 1A)
- PIPOX (pipecolic acid and sarcosine oxidase)
- CDO1 (cysteine dioxygenase type 1)
- HCN3 (hyperpolarization activated cyclic nucleotide gated potassium channel 3)
- C6 (complement C6)
- AMBP (alpha-1-microglobulin/bikunin precursor)
- MASP2 (MBL associated serine protease 2)
- SERPINA10 (serpin family A member 10)
- GALK1 (galactokinase 1)
- F10 (coagulation factor X)
- SERPINA4 (serpin family A member 4)
- AGXT (alanine--glyoxylate aminotransferase)
- CYP2C9 (cytochrome P450 family 2 subfamily C member 9)
- AFM (afamin)
- AKR1D1 (aldo-keto reductase family 1 member D1)
- SERPIND1 (serpin family D member 1)
- F7 (coagulation factor VII)
- SLC2A2 (solute carrier family 2 member 2)
- FMO3 (flavin containing dimethylaniline monoxygenase 3)
- DCXR (dicarbonyl and L-xylulose reductase)
- SARDH (sarcosine dehydrogenase)
- HJV (hemojuvelin BMP co-receptor)
- UPB1 (beta-ureidopropionase 1)
- SLC27A5 (solute carrier family 27 member 5)
- HPX (hemopexin)
- CFHR2 (complement factor H related 2)
- CYP2D6 (cytochrome P450 family 2 subfamily D member 6 (gene/pseudogene))
- APOC1 (apolipoprotein C1)
- C8A (complement C8 alpha chain)
- MST1 (macrophage stimulating 1)
- ZNF511-PRAP1 (ZNF511-PRAP1 readthrough)
- PFKFB1 (6-phosphofructo-2-kinase/fructose-2,6-biphosphatase 1)
- FETUB (fetuin B)
- ACOT12 (acyl-CoA thioesterase 12)
- HPR (haptoglobin-related protein)
- PROC (protein C, inactivator of coagulation factors Va and VIIIa)
- ANG (angiogenin)
- CPB2 (carboxypeptidase B2)
- CLDN14 (claudin 14)
- HP (haptoglobin)
- UGT2B10 (UDP glucuronosyltransferase family 2 member B10)
- ABCB4 (ATP binding cassette subfamily B member 4)
- F11 (coagulation factor XI)
- APOC4 (apolipoprotein C4)
- SLC10A1 (solute carrier family 10 member 1)
- IL27 (interleukin 27)
- CCL16 (C-C motif chemokine ligand 16)
- SLC13A5 (solute carrier family 13 member 5)
- F13B (coagulation factor XIII B chain)
- APOH (apolipoprotein H)
- AADAC (arylacetamide deacetylase)
- LECT2 (leukocyte cell derived chemotaxin 2)
- GCKR (glucokinase regulator)
- DPYS (dihydropyrimidinase)
- CA5A (carbonic anhydrase 5A)
- PLG (plasminogen)
- ADH4 (alcohol dehydrogenase 4 (class II), pi polypeptide)
- F12 (coagulation factor XII)
- SERPINC1 (serpin family C member 1)
- NR1I3 (nuclear receptor subfamily 1 group I member 3)
- CYP4F2 (cytochrome P450 family 4 subfamily F member 2)
- ASGR1 (asialoglycoprotein receptor 1)
